# cellular response to chemokine (GO:1990869)

Organism: Rattus norvegicus
Source: miEAA, GO Annotations indirect mature

microRNAs (2):
- rno-miR-133a-5p
- rno-miR-141-3p
